Organism: Danio rerio
Source: Alliance of Genome Resources disease annotations
Evidence codes: IEA electronic annotation

Associated genes (1):
- cftr (CF transmembrane conductance regulator): implicated via orthology, IEA based on CFTR (Hsa)

Disease: autosomal recessive congenital bilateral absence of vas deferens
A congenital bilateral absence of vas deferens that has material basis in homozygous or compound heterozygous mutation in the CFTR gene on chromosome 7q31.2.
Identifier: DOID:0111864
Synonyms: congenital bilateral aplasia of vas deferens from CFTR mutation
Parent terms: is a autosomal recessive disease; is a congenital bilateral absence of vas deferens
